Organism: Homo sapiens
Source: Harmonizome dataset GeneRIF Biological Term Annotations
Set type: biological term
Association: gene-biological term associations from literature-supported statements describing functions of genes
Measurement: association by literature curation

Genes (937):
IDO1, OXT, PSAT1, MIR30E, FBXL21P, C1QTNF3, ACSL6, OXSR1, CRYM, PPP1R9B, ADORA2A, HPS4, ATM, APBA2, BIK, EGF, FAN1, MET, ANK3, IL10, DCC, PTGS2, TPH2, LRRK2, IGH,
IL1B, CACNA1C, CRP, FARSA, HLA-DQA1, PTPRA, GABBR1, PAWR, DTNBP1, ASAH1, GABRG2, SLC12A2, LARS2, OGG1, MT-CO2, DOCK4, CRYAB, ADRB3, EGR3, BRMS1, DNMT3B, GABRA5, SCRN1, PURA, TRIM26,
UHMK1, EFHD2, CNIH3, HAR1A, HSPD1, TUBB, GNB1L, HSP90AA1, SAT1, HK1, GRM2, MTOR, IGF2BP2, HNRNPA0, ELOVL2, CTLA4, CHRM1, SLC25A3, ALDH2, HLA-B, ATP5F1A, HSPA5, GDNF, ENTPD4, ADCYAP1,
ATP5PD, ALDOC, MIR130B, ZDHHC8, SYNGAP1, MARCKS, TACR3, PLA2G7, P2RX7, TNFRSF1B, SLC2A1, HTR7, CREM, NQO2, IL18, NAPG, ADH7, DYM, ADAMTS12, GRM5, DNMT1, ANXA5, NCAN, NCAM1, ADH1C,
ITIH3, MTHFR, DNAJC6, ARHGAP32, NALCN, SV2A, KIR3DL2, PIK3CD, SMAD5, SERPINA3, DDO, KIF17, IL18BP, RSRC1, SNAP25, MAGEL2, YWHAZ, CRMP1, MACF1, ATP2A2, CAP1, LMX1A, ATF4, IL4, CNR2,
PAK1, MAGI2, PFKM, ERVW-1, NDUFB9, SLIT3, TBP, PITX3, APOA1, QDPR, SSTR2, TF, IL2RG, TACR1, SLC25A14, SLC30A8, KALRN, GRIA4, MSS51, PRSS16, NTSR1, GRIN2D, CDK5, PI4KA, DPYSL2,
HTR6, PPP3R1, SMARCA2, SOD1, OLIG2, KCNJ5, NDUFS1, NEFL, RTN4, DLG1, NONO, ARHGAP4, SETD1A, MYO5B, BIRC2, EFNB2, TGFB1, PLA2G6, CCKAR, CCR5, GSPT1, CCK, NDST3, ACO2, DRD2,
SOD2, MSRA, HLA-E, BACE1, RPS10, CNIH1, SORBS1, NSFL1C, GRM1, STX1A, PDE4D, SLC12A1, ULK4, TNFRSF1A, ENO2, GRB2, ME3, SH3GL2, SEPTIN2, SLC6A3, ANXA2, ALS2CL, BSN, MTHFD1, MTNR1A,
PLEC, CNR1, PICK1, TP53, GABRB2, ATP6V1A, IRS2, SRSF7, PPT1, MAPT, GABRD, TPPP3, ARVCF, ANKK1, GRIP1, XBP1, GRIA1, BDNF, CLOCK, LANCL2, ANXA7, GFAP, TGFBR2, GRIN2B, NR4A3,
KYAT3, NOS1, RGS4, SLC18A1, NTF3, ZC3H13, MLLT3, KIAA0513, CPLX2, APOL1, CHI3L1, HTR3A, GULP1, HDAC1, HDAC3, GABRE, PICALM, GRID1, EPB41L3, HTR1A, ITIH4, TPM4, SEPTIN4, SEPTIN7, FABP5,
CPNE3, MIR107, LRP1, EIF4A2, HHAT, ARHGAP18, NQO1, TLR2, SREBF1, THBS1, DGKH, HLA-DRB3, CHGB, NR3C1, NRG1, MYO16, SDCCAG8, ACTG1, CYP1A2, PGBD1, PPA2, KCNN3, PLP1, ACTB, RXRB,
PRLR, AHI1, IL1A, ZNF480, SLC6A5, NTNG2, BECN1, ADH4, VAV3, PHB1, MED15, DAO, OXCT1, DRD5, GRK6, PEBP1, GRIN2A, ADNP, CNIH2, GNB3, ADAM12, CYP2D6, HDAC2, NRXN1, FOLH1,
TRMT2A, PANX2, PPP3CC, PRNP, NHERF1, MPZL1, BRD1, CASP3, PPIA, WNT2, NETO1, MLC1, UTS2, KCNC2, RAP2B, JAG1, HDAC4, STRN, PENK, SREBF2, CYP3A4, PARK7, NTNG1, KIF21A, HCRTR1,
LYRM4, MECP2, SP1, PIP4K2A, FXYD6, CSPG5, C1QB, EGFR, C1QA, OPRM1, FBXO45, PDGFRB, MCPH1, NCS1, GSTT1, SEMA3D, MAP2K7, PNPO, PCNA, PRDX2, NUCKS1, CRY1, SLC32A1, CDK5R1, HNRNPA2B1,
SLC1A4, PCMT1, H3C6, RGS10, CHRM5, PER3, KREMEN1, SLC25A12, IFNG, BLOC1S1, CLINT1, FMR1, ADRA1A, EGR2, HP1BP3, TFAP2B, DES, DBI, ICAM1, FTL, NDUFS6, SLC6A9, KPNA3, SYN1, VAMP2,
GRIK3, L1CAM, BTBD9, HTR4, GJD2, SRSF6, AKT1, GNB1, TIMP4, ABCB1, TCF4, CHRNA7, ZNF365, LSAMP, TUBB2A, ST8SIA2, UBE2N, ERLIN1, GNAS, STUB1, APOE, TTR, PTPRZ1, ERBB4, CNTF,
GHRL, PADI2, HCAR3, HOMER1, CALY, IL6R, PEMT, DGCR6, KPNA1, MAP2, HSPA1A, ATP6V1B2, IFITM1, TXN, SCN2A, AGXT2, ARHGDIA, RLBP1, CTNND2, YWHAG, SLC17A6, MAPK14, LPL, GABBR2, IRS3P,
GPX1, FEZ1, CD48, GPR50, GABRA4, CHL1, GABRB3, CHRNA5, NEFM, CFL1, GRIK2, IPO5, OPCML, PAFAH1B1, CA2, SLC12A5, HLA-A, ACE, POMC, EPHB1, HLA-DRB1, ALB, TIMM44, ITGA8, GNAL,
KCNJ10, DEL22Q11.2, PLA2G4A, UCHL1, VLDLR, MIR138-2, SHANK1, PDLIM5, HCAR2, NGF, CELSR1, GLUD1, CMYA5, PI4K2B, COMT, CTXN3, PLA2G4C, HRH1, C9orf72, NTRK1, TPI1, PKP4, TBX1, GRK2, OMG,
CYBB, NRDC, INSIG2, MYT1L, PEA15, MSRB1, ARHGEF11, CXCL8, GCLM, CYP2E1, GRK5, HTR3E, DBH, GRIA3, PCNT, FUBP1, HLA-C, VAPB, ITGA2B, DAOA, TUBA1A, GAP43, TPM1, ADORA1, ZNF804A,
FABP3, PDYN, DNAJC9, LTA, SNCA, HSPA12A, PLA2G2A, RPL13, SC5D, MIR183, MMP3, GJA8, MTRR, GRIK4, GNPAT, ESR2, GCLC, NRXN3, HAPLN2, INA, SLC17A7, TUBB2B, MIR2682, NPAS3, GSTT2,
FHL5, DDC, MAOB, WNK3, MOG, VIM, MIR382, IL19, SLC25A27, SIRPB1, TTC9C, NFKB1, PLXNA2, EGR4, LOC728637, DLGAP3, CADM3, OPA1, GSTP1, BASP1, SIGMAR1, MTMR12, TPM2, RELN, HSPA9,
SYNGR1, GABRA3, YWHAB, MDH1, AP3M1, ADNP2, FADS2, GFRA1, RACK1, SYT5, TNF, RHD, CTNNA3, B3GAT1, CGNL1, DLG3, CCKBR, CBS, ALDH3B1, SPTAN1, DORIP1, AVP, SYN2, CSNK1E, GABRB1,
SLC1A2, CALM1, RGS2, CCDC86, KCNC1, TKT, ADH1B, NLGN2, JARID2, ATCAY, APEX2, GRIN2C, SRD5A2, CPNE2, MIR17, SHANK3, PAH, DCX, CEACAM21, LSM1, DUSP6, KCNH1, MBP, TRIM3, NKAPL,
GCH1, CLTB, CCT3, GNB2, LMX1B, MPDZ, CLDN5, FYN, PTGDS, JUN, SLC1A6, SELENBP1, MCHR1, MDGA1, NNMT, TH, GFRA3, ABCA1, PHGDH, PVALB, GAD1, PYGB, ITLN1, RTL1, PPP3CA,
CSF2RB, SLC29A1, LEP, PGAM1, HARS2, BTN3A2, HSPA8, VWF, RGS5, ERBB3, RENBP, XK, ADM, SYP, KCNH2, MYL12B, BRAP, TAGLN3, RNH1, HNRNPC, CYP3A5, AGRP, PON1, SIRT1, NPTN,
STXBP1, H2BC11, PTPN21, GSS, HNRNPK, SLC1A1, S100B, CLU, CCL2, APC, DNM1, GLUL, UCP2, PCDH11Y, MICB, XRCC4, IL10RA, ATP6V0D1, IL17A, NOTCH4, GRIK1, RTN4R, PPP3CB, PRKCG, DLG4,
QKI, TMEM245, ADH1A, YWHAH, CHP1, TPM3, PCDH8, NDUFV1, MED12, CBR1, PTPN5, RANBP1, AGER, NDEL1, HTR3B, MYO9B, GDI1, TBCB, NDE1, PINK1, TAL1, KLF5, NTRK3, OPRD1, EN1,
ALDH1A2, SLC7A10, DISC1, PLAT, SP4, ALDOA, DKK4, GRN, IFNL3, MEGF10, PRL, GSTZ1, NGFR, CSF2RA, CREB1, NOS3, MAP1A, GSTA1, VSNL1, SIRT5, MMP9, PKNOX2, PCDHA1, FOXP2, CNTNAP2,
YWHAE, MYH9, MC4R, PRKAB2, IL3RA, NRN1, SEMA3A, ATXN2, APOL4, PRDX6, GRIN1, UQCRC1, ENAH, MAGI1, KCNS3, CHGA, B2M, HTR2A, TPH1, NPY, MAG, IRS4, ADRA2A, LASP1, DGCR2,
TCF7L2, GRIA2, CHRNA4, ATP2B4, MCTP2, KCNJ3, RGS9, APOL2, TGFBI, PPARG, ERMN, ACAN, GABRA2, NDUFB5, PPARA, AR, GPR85, GOLPH3, PTGER3, UFD1, DRD4, UGT1A1, LRRTM1, HOMER2, TNXB,
NRXN2, MIR137, RAPGEF6, KMO, ESR1, RELA, GDA, CHRM4, TSNAX, GRM7, FADS1, TUBB4B, SNORD103C, PIK3C3, PGK1, RNF5, CNNM2, CAMK2A, MAP6, ANK2, SLC1A5, KCNJ9, IL2, GSK3B, CSNK2A1,
FTO, NDUFV2, RIMS2, AMACR, LRFN5, VRK2, DDR1, CTNNB1, TUBB3, CKB, PTGS1, WDR1, STON2, CDC42, NRG3, EPB41L1, SLC18A2, CARTPT, PLCB1, SRR, FABP7, PCM1, CSMD1, TJP1, ITGB3,
TAS2R38, SIRPA, PITPNA, PRODH, ABCA13, CDC42SE2, IGF1, RIMS3, GAD2, SLC6A2, NR4A2, HINT1, DRD3, DLGAP1, CHRFAM7A, FZD3, PGD, DAOA-AS1, GUCY1A2, ADSS2, PDE4B, HSD17B10, GRK3, NEUROG1, XRCC1,
CD28, HSPA1B, CAMK2B, TUBA1B, SLC1A3, PPP1R1B, DLGAP2, MT-ND1, LINGO1, CABIN1, DNAJB1, TAAR6, CIT, ROCK1, STH, NRGN, MT-ND5, APOD, PDZD2, GABRA6, USP46, GRIN3A, GRM3, AMD1, SPRY4,
GFRA2, GPM6A, CREBBP, ADH6, FAS, IL21, PDE4A, VEGFA, AK1, SLC6A4, CSMD2, ADAMTSL3, OXTR, KMT2A, HSPA1L, SULT4A1, HTR1B, MYO1D, GPHN, DCDC2, MAOA, PRDX1, TARP, GABRA1, BCL9,
NDUFS3, SOX10, PDGFB, KIF2A, NOS1AP, GAPDH, HTR2C, LMNB2, TGM2, SYT11, NTRK2, HMGA1, SYN3, BICD2, CHRNA3, DIXDC1, DDAH1, CNP, CHRNB2, ITIH1, IL1RN, LIFR, LEPR, NDUFS7, ALOX12,
GSTM1, PRKCA, HNRNPU, DRD1, ADH5, TET1, PRKAA2, IL6, DLD, CDC42EP3, FGFR2, HLA-DQB1

Gene set: schizophrenia
A major psychotic disorder characterized by abnormalities in the perception or expression of reality. It affects the cognitive and psychomotor functions. Common clinical signs and symptoms include delusions, hallucinations, disorganized thinking, and retreat from reality.. A severe emotional disorder of psychotic depth characteristically marked by a retreat from reality with delusion formation, HALLUCINATIONS, emotional disharmony, and regressive behavior. (Experimental Factor Ontology, EFO_0000692)
